# 20035825-Table2

Organism: Homo sapiens
Source: Harmonizome dataset GeneSigDB Published Gene Signatures
Set type: PubMedID
Association: gene-PubMedID associations by PubMedID of publication reporting gene signature
Measurement: association by data aggregation

Genes (16):
- C1QA (complement C1q A chain)
- EIF2S3 (eukaryotic translation initiation factor 2 subunit gamma)
- PTGER3 (prostaglandin E receptor 3)
- MYL7 (myosin light chain 7)
- PLAT (plasminogen activator, tissue type)
- NREP (neuronal regeneration related protein)
- TNNT2 (troponin T2, cardiac type)
- TCAP (titin-cap)
- TTN (titin)
- BMP5 (bone morphogenetic protein 5)
- ATP2A2 (ATPase sarcoplasmic/endoplasmic reticulum Ca2+ transporting 2)
- IREB2 (iron responsive element binding protein 2)
- MYH8 (myosin heavy chain 8)
- ANGPT1 (angiopoietin 1)
- MYH6 (myosin heavy chain 6)
- SAA3P (serum amyloid A3, pseudogene)

Study: PMID:20035825
Link: http://genesigdb.org/genesigdb/signaturedetail.jsp?signatureId=20035825-Table2
